Organism: Homo sapiens
Source: Harmonizome dataset GeneRIF Biological Term Annotations
Set type: biological term
Association: gene-biological term associations from literature-supported statements describing functions of genes
Measurement: association by literature curation

Genes (7):
DDX28, GCC1, GCC2, H1-10, PI4KA, PI4KB, TP53

Gene list: subcompartments
